Transcription factor: ZNF165 (zinc finger protein 165)
Species: Homo sapiens
Database: DoRothEA, low-confidence levels D and E
Confidence scale: A (highest, curated) to E (lowest, predicted from motifs or co-expression)

Confidence D, positive mode of regulation (117):
- ABCC4 (ATP binding cassette subfamily C member 4 (PEL blood group))
- ABCG1 (ATP binding cassette subfamily G member 1)
- AC139099.4
- ADPGK (ADP dependent glucokinase)
- ANK3 (ankyrin 3)
- ANXA5 (annexin A5)
- AP000679.2
- AP006621.9
- ARHGAP4 (Rho GTPase activating protein 4)
- ATF6 (activating transcription factor 6)
- ATL2 (atlastin GTPase 2)
- ATP2B4 (ATPase plasma membrane Ca2+ transporting 4)
- BCAR1 (BCAR1 scaffold protein, Cas family member)
- BIN1 (bridging integrator 1)
- C6orf132 (chromosome 6 open reading frame 132)
- CDC123 (cell division cycle 123)
- COL5A1 (collagen type V alpha 1 chain)
- CRYM (crystallin mu)
- CST3 (cystatin C)
- CTD (Coats disease)
- CYP1B1 (cytochrome P450 family 1 subfamily B member 1)
- CYP2R1 (cytochrome P450 family 2 subfamily R member 1)
- DLX2 (distal-less homeobox 2)
- ECI1 (enoyl-CoA delta isomerase 1)
- EGFLAM (EGF like, fibronectin type III and laminin G domains)
- EIF4EBP2 (eukaryotic translation initiation factor 4E binding protein 2)
- EML6 (EMAP like 6)
- ERI1 (exoribonuclease 1)
- ESYT2 (extended synaptotagmin 2)
- FANCC (FA complementation group C)
- FATE1 (fetal and adult testis expressed 1)
- FBF1 (Fas binding factor 1)
- FCHO1 (FCH and mu domain containing endocytic adaptor 1)
- FCN2 (ficolin 2)
- FUCA2 (alpha-L-fucosidase 2)
- GARNL3 (GTPase activating Rap/RanGAP domain like 3)
- GPR39 (G protein-coupled receptor 39)
- IL18 (interleukin 18)
- IQCN (IQ motif containing N)
- ITGB2 (integrin subunit beta 2)
- ITM2C (integral membrane protein 2C)
- KANK2 (KN motif and ankyrin repeat domains 2)
- KCNMA1 (potassium calcium-activated channel subfamily M alpha 1)
- KIAA1755 (KIAA1755)
- KLHL30 (kelch like family member 30)
- LGR5 (leucine rich repeat containing G protein-coupled receptor 5)
- LINC01730 (long independently transcribed non-coding RNA 1730)
- MAFK (MAF bZIP transcription factor K)
- MEGF6 (multiple EGF like domains 6)
- MICAL3 (microtubule associated monooxygenase, calponin and LIM domain containing 3)
- MIDN (midnolin)
- MIR137 (microRNA 137)
- MIR137HG (MIR137 host gene)
- MMAA (metabolism of cobalamin associated A)
- MOB3A (MOB kinase activator 3A)
- MSRA (methionine sulfoxide reductase A)
- MT2A (metallothionein 2A)
- MYLK (myosin light chain kinase)
- NPEPL1 (aminopeptidase like 1)
- NUDT5 (nudix hydrolase 5)
- NUP214 (nucleoporin 214)
- OLFM2 (olfactomedin 2)
- OPLAH (5-oxoprolinase, ATP-hydrolysing)
- OSTF1 (osteoclast stimulating factor 1)
- PDLIM4 (PDZ and LIM domain 4)
- PEPD (peptidase D)
- PIEZO1 (piezo type mechanosensitive ion channel component 1 (Er blood group))
- PINK1 (PTEN induced kinase 1)
- PLXNA1 (plexin A1)
- POFUT4 (protein O-fucosyltransferase 4)
- PPP1R12C (protein phosphatase 1 regulatory subunit 12C)
- PRPF31 (pre-mRNA processing factor 31)
- PRR12 (proline rich 12)
- PTPN1 (protein tyrosine phosphatase non-receptor type 1)
- PTPRE (protein tyrosine phosphatase receptor type E)
- PTPRG (protein tyrosine phosphatase receptor type G)
- RASGRF1 (Ras protein specific guanine nucleotide releasing factor 1)
- RCAN1 (regulator of calcineurin 1)
- REX1BD (required for excision 1-B domain containing)
- RFC2 (replication factor C subunit 2)
- RICTOR (RPTOR independent companion of MTOR complex 2)
- RN7SL251P (RNA, 7SL, cytoplasmic 251, pseudogene)
- RNFT2 (ring finger protein, transmembrane 2)
- RP1 (RP1 axonemal microtubule associated)
- RPL22P19 (ribosomal protein L22 pseudogene 19)
- RPL7P8 (ribosomal protein L7 pseudogene 8)
- RPS14 (ribosomal protein S14)
- RRAD (RRAD, Ras related glycolysis inhibitor and calcium channel regulator)
- SAC3D1 (SAC3 domain containing 1)
- SCX (scleraxis bHLH transcription factor)
- SEC24D (SEC24 homolog D, COPII component)
- SEPHS1 (selenophosphate synthetase 1)
- SH3BP2 (SH3 domain binding protein 2)
- SLC22A5 (solute carrier family 22 member 5)
- SLC30A1 (solute carrier family 30 member 1)
- SMOX (spermine oxidase)
- SPAG1 (sperm associated antigen 1)
- SPPL2A (signal peptide peptidase like 2A)
- ST3GAL6 (ST3 beta-galactoside alpha-2,3-sialyltransferase 6)
- STK10 (serine/threonine kinase 10)
- STRIP1 (striatin interacting protein 1)
- SYNJ2 (synaptojanin 2)
- TBC1D4 (TBC1 domain family member 4)
- TIPRL (TOR signaling pathway regulator)
- TMEM59 (transmembrane protein 59)
- TMEM9 (transmembrane protein 9)
- TMTC4 (transmembrane O-mannosyltransferase targeting cadherins 4)
- TNS3 (tensin 3)
- TRIM2 (tripartite motif containing 2)
- UBE2V1P4 (UBE2V1 pseudogene 4)
- UBQLN1 (ubiquilin 1)
- UQCC1 (ubiquinol-cytochrome c reductase complex assembly factor 1)
- YARS1 (tyrosyl-tRNA synthetase 1)
- ZFAS1 (ZNFX1 antisense RNA 1)
- ZMPSTE24 (zinc metallopeptidase STE24)
- ZNF7 (zinc finger protein 7)
- ZNFX1 (zinc finger NFX1-type containing 1)
